Disease: Rectal abscess
Species: Homo sapiens
Database: DisGeNET, all sources
UMLS: C0149770
Class: Pathologic Function

Score 0.1 to 0.3 (9):
CYBA, CYBB, IL10RB, ITGB2, NCF2, RAC2, TTC7A, VANGL1, NCF1
